# MBD4 (methyl-CpG binding domain 4, DNA glycosylase)

Organism: Homo sapiens
Source: ChEA3 tissue library, all tissues
Content: genes co-expressed with the factor in samples of this tissue

Co-expressed genes (300):
RP3-395C13.1, N4BP2L1, CAPZA2, ABC7-481722F1.1, BCKDHB, AKR1B10P1, HTR6, PLSCR4, EIF3M, LRRC70, MBLAC2, CCDC73, TRIM77, SUCLG1, ZNF567, S100A5, GAPT, SRSF11, CALML4, ADAD1, MTFR2, HSF5, RAD17, MCM9, ANAPC13,
ESRRAP2, OCM, CTD-2544L4.1, ATP8B4, CCDC59, RP11-834C11.12, RAD17P1, ACCSL, TBR1, ZSCAN1, CD37, EIF2A, PPP4R3C, CASP4, MAN2A1, PFN1P3, H1-8, MS4A1, NAB1, CH507-9B2.9, IRAG2, TUBB7P, GPR19, TPK1, TCL1A,
TRIM49B, PPP2R3C, RPSAP57, CNOT7, CD180, KPNA7, C2orf80, TPRXL, CMTM8, ZNF140, CCDC32, RP11-798K23.5, DNMT1, SLC4A5, CCNB1IP1, NAAA, EBLN1, RAB29, RP11-705C15.2, LAPTM5, RPS4XP16, PDCD10, ZNF655, PCP4L1, PLEKHA2,
MCFD2, ACTL8, RP11-149F8.3, HLA-DOA, RNPEPL1, UBA52P6, CDC26, TOPORS, DCUN1D1, CFAP58, CD79A, RGS2, TUBB8P7, BID, NLRP4, ZNF215, AC090498.1, KIR2DL1, TUBBP5, DCTPP1, UMPS, HLA-DMA, NCKAP1L, BTK, EZHIP,
MIS18BP1, SNX18P10, SYK, RP11-51F16.8, TECTA, CKS2, PLEKHF2, N4BP2, ALOX5, TBK1, DBIL5P2, NLRP11, MKRN6P, PDE7A, FRG1GP, RP11-345J13.1, NLRP9, GDF9, IBTK, WEE2, BCL2L10, HNRNPA1P8, OOEP, RNF34, FAM78A,
TUBB8P4, MCM10, PARL, LCP1, CD79B, PARP15, AC090602.2, GUCA1C, B3GNT2, SNX18P25, EXOSC7, ZC3H12C, FCRL1, SPDYC, PWP1, ZNF840P, NLRP13, SP140L, YPEL5, RP11-407P18.1, SDCCAG8, ZSWIM3, ZEB2P1, ZHX1, SASS6,
COPS5, RP3-412A9.15, CCNB3, MAGOH, AP000797.2, MRPL23, S100Z, RP3-454G6.2, EAF2, NDUFB4P11, ELF1, DOCK2, PTER, SP140, PABPN1L, ARHGAP30, GTSF1, BOD1, GEMIN5, LYN, DIAPH2, ZC3H7A, CCNH, PXK, MYLIP,
EPS15, SPMIP9, EIF4EP5, ZNF418, GGNBP2, RBM22, OSER1, BFSP1, HENMT1, HSF2BP, SIGLEC10, ZNF662, CDA, ARPC3, ANAPC4, RHEX, PRR13P2, RPL7AP31, MTMR14, OR8G5, RPL31P47, FIGLA, RPUSD3, DPPA3, CCDC25,
CD22, CEACAMP3, NR2C1, CD53, VAV3, RP1-317E23.6, NCAPD2P1, MPP7, COMMD7, SLC6A5, RAC2, RP4-566D2.1, PIAS1, MTCP1, ZAR1L, HCLS1, DHRS7, THEMIS2, ADAM28, ZDHHC14, PIK3CG, DMRTB1, MARCHF7, TUBB8P9, AURKC,
FCRL3, GTF2A1L, ITGAL, RPA3, NCF4, CDK7, MARCHF1, RPL23AP17, NPL, PTPRC, DRD4, TUBB8P10, SKAP2, VPS29, XX-CR54.1, MICAL2, PARVG, PRMT3, TNFSF12-TNFSF13, WDFY4, HSH2D, FNTA, TRAF3IP3, ANKRD44, CD19,
BLK, DUT, TSTD1, AP000619.5, KB-226F1.4, ZNF610, NR2C2AP, AC093107.7, PRKY, RCSD1, ANAPC16, RP11-397G5.2, HNRNPA1P41, RPL23AP78, RP11-632K20.7, CCDC159, FCMR, RP11-377D9.1, KLHL6, ARPC2, SH2D3C, RP11-234N17.1, CCT6A3P, FAM32A, COMMD3,
TUBB8, DOK3, MANBA, FBXO33, ADPGK, NDUFB4P12, RP1-253B10.1, NRROS, MRPL44, NSA2, IWS1, NAA25, MED6, FIG4, ARHGDIB, RPL10AP5, PPIE, NRBF2, FOXD4L1, RPL15P2, PCNA, THYN1, GS1-257G1.1, PAIP1, INPP5D
